Gene set: Abdominal Fat
Species: Homo sapiens
Database: Harmonizome dataset dbGAP Gene-Trait Associations
Description: disease cluster belonging to disease group metabolic (Genetic Association Database)
Set type: trait
Association: gene-trait associations curated from genetic association studies
Measurement: genetic association by data aggregation from genome-wide association and other genetic association studies

Genes (7):
PIK3C2B, RAB3GAP2, NEIL3, AKAP12, STAB2, AMPH, NRXN3
